Organism: Rattus norvegicus
Source: Gene Ontology annotations
Aspect: biological process
Evidence codes: IEA electronic annotation; ISO sequence orthology

Genes annotated directly (1):
- Tnfsf4 (TNF superfamily member 4): involved in, IEA; ISO

GO term: cellular response to nitrogen dioxide
Any process that results in a change in state or activity of a cell (in terms of movement, secretion, enzyme production, gene expression, etc.) as a result of a nitrogen dioxide (NO2) stimulus.
Identifier: GO:0035714
Synonyms: cellular response to NO2
Parent terms: is a response to nitrogen dioxide; is a cellular response to nitrogen compound; is a cellular response to oxygen-containing compound
